Myt1l (myelin transcription factor 1-like)
Mus musculus, RegNetwork

Targets (1):
- Sin3b (transcriptional regulator, SIN3B (yeast))
